Organism: Homo sapiens
Source: Gene Ontology annotations
Aspect: biological process
Evidence codes: IDA direct assay

Genes annotated directly (7):
- APC (APC regulator of Wnt signaling pathway): involved in, IDA PMID:8521819
- CDK5RAP1 (CDK5RAP1 mitochondrial tRNA methylthiotransferase): involved in, IDA PMID:11882646
- CDKN2A (cyclin dependent kinase inhibitor 2A): acts upstream of or within, IDA PMID:7739547
- INCA1 (inhibitor of CDK, cyclin A1 interacting protein 1): acts upstream of or within, IDA PMID:21540187
- LATS1 (large tumor suppressor kinase 1): involved in, IDA PMID:9988268
- LATS2 (large tumor suppressor kinase 2): involved in, IDA PMID:12853976
- TFAP4 (transcription factor AP-4): involved in, IDA PMID:18818310

GO term: negative regulation of cyclin-dependent protein serine/threonine kinase activity
Any process that stops, prevents, or reduces the frequency, rate or extent of cyclin-dependent protein serine/threonine kinase activity.
Identifier: GO:0045736
Parent terms: is a regulation of cyclin-dependent protein serine/threonine kinase activity; is a negative regulation of cell cycle; is a negative regulation of protein serine/threonine kinase activity; is a negative regulation of cyclin-dependent protein kinase activity
